Organism: Schizosaccharomyces pombe
Source: Gene Ontology annotations
Aspect: cellular component
Evidence codes: IBA biological aspect of ancestor

Genes annotated directly (1):
- cdc37 (Hsp90 co-chaperone Cdc37): part of, IBA

GO term: HSP90-CDC37 chaperone complex
A protein kinase chaperone complex required for the proper folding, maturation and stabilization of target proteins (mostly signaling protein kinases, some steroid hormone receptors), usually during or immediately after completion of translation. The highly conserved, phosphorylated CDC37-Ser13 (vertebrates) or cdc37-Ser14 (yeast) is essential for complex assembly and target protein binding. CDC37-Ser13 (Ser14) is phosphorylated by Casein kinase II (CK2), which in turn is a target of CDC37 creating a positive feedback loop. Complex binding also prevents rapid ubiquitin-dependent proteosomal degradation of target proteins.
Identifier: GO:1990565
Parent terms: is a protein folding chaperone complex; part of cytoplasm
